Organism: Homo sapiens
Source: DSigDB
Evidence: ChEMBL activity

Targets (4):
- CYP1A2 (cytochrome P450 family 1 subfamily A member 2)
- CYP2C19 (cytochrome P450 family 2 subfamily C member 19)
- CYP2C9 (cytochrome P450 family 2 subfamily C member 9)
- CYP2D6 (cytochrome P450 family 2 subfamily D member 6 (gene/pseudogene))

Compound: propylthiouracil
